Organism: Homo sapiens
Source: Harmonizome dataset GO Molecular Function Annotations
Set type: molecular function
Association: gene-molecular function associations from curated gene annotations
Measurement: association by literature curation

Genes (16):
AQP1, AQP8, AQP7, ABCG1, MIP, AQP3, SLC44A2, AQP5, SLC22A2, AQP9, AQP4, AQP6, AQP10, SLC44A1, SLC5A7, AQP2

Set: alcohol transmembrane transporter activity
Catalysis of the transfer of an alcohol from one side of the membrane to the other. An alcohol is any carbon compound that contains a hydroxyl group. (Gene Ontology, GO_0015665)
Link: http://amigo.geneontology.org/amigo/term/GO:0015665
